microRNA set: chromatin
Species: Mus musculus
Database: miEAA, miRPathDB GO Cellular component mature

microRNAs (6):
mmu-miR-450a-5p, mmu-miR-126a-5p, mmu-miR-713, mmu-miR-135b-5p, mmu-miR-369-5p, mmu-miR-1932
